MAGEB2
Homo sapiens, miEAA, miRTarBase mature

microRNAs (2):
- hsa-miR-193b-3p
- hsa-miR-98-5p
